# Congenital cerebellar ataxia due to RNU12 mutation

Organism: Homo sapiens
Source: Orphanet rare diseases and associated genes

A rare hereditary ataxia characterized by delayed motor milestones in early infancy, hypotonia, ataxic gait, intention tremor, nystagmus, dysarthric speech, and variable learning difficulties. Neuroimaging shows a mixed picture of cerebellar hypoplasia and degeneration, with an almost absent inferior lobule and thinning of the folia of the vermis. In addition, cisterna magna and fourth ventricle are enlarged with relative sparing of the brain stem volume.

Associated genes (1):
- RNU12 (RNA, U12 small nuclear): disease-causing germline mutation(s), PMID:27863452

Identifier: ORPHA:512260
Parent terms: is a Autosomal recessive congenital cerebellar ataxia; is a Rare syndromic intellectual disability without multiple congenital anomalies/dysmorphic syndrome
